mir571
Homo sapiens, Harmonizome dataset GeneRIF Biological Term Annotations

microRNA 571. microRNAs (miRNAs) are short (20-24 nt) non-coding RNAs that are involved in post-transcriptional regulation of gene expression in multicellular organisms by affecting both the stability and translation of mRNAs. miRNAs are transcribed by RNA polymerase II as part of capped and polyadenylated primary transcripts (pri-miRNAs) that can be either protein-coding or non-coding. The primary transcript is cleaved by the Drosha ribonuclease III enzyme to produce an approximately 70-nt stem-loop precursor miRNA (pre-miRNA), which is further cleaved by the cytoplasmic Dicer ribonuclease to generate the mature miRNA and antisense miRNA star (miRNA*) products. The mature miRNA is incorporated into a RNA-induced silencing complex (RISC), which recognizes target mRNAs through imperfect base pairing with the miRNA and most commonly results in translational inhibition or destabilization of the target mRNA. The RefSeq represents the predicted microRNA stem-loop. [provided by RefSeq, Sep 2009] (NCBI Entrez Gene Database, 693156)

Set type: biological term
Association: gene-biological term associations from literature-supported statements describing functions of genes
Measurement: association by literature curation

Genes (2):
- MIR571 (microRNA 571)
- MIR652 (microRNA 652)
